Organism: Candida albicans SC5314
Source: Gene Ontology annotations
Aspect: biological process
Evidence codes: IEA electronic annotation

Genes annotated directly (2):
- CDC7 (serine/threonine protein kinase): acts upstream of or within, IEA
- DBF4 (protein serine/threonine kinase activating protein): acts upstream of or within, IEA

GO term: positive regulation of DNA repair
Any process that activates or increases the frequency, rate or extent of DNA repair.
Identifier: GO:0045739
Synonyms: up regulation of DNA repair; up-regulation of DNA repair; upregulation of DNA repair
Parent terms: is a regulation of DNA repair; is a positive regulation of response to stimulus; is a positive regulation of DNA metabolic process
Regulates: positively regulates DNA repair
